microRNA set: 4-galactosyl-N-acetylglucosaminide 3-alpha-L-fucosyltransferase activity (GO:0017083)
Species: Homo sapiens
Database: miEAA, GO Annotations indirect mature

microRNAs (55):
hsa-miR-338-3p hsa-miR-493-5p hsa-miR-3130-3p hsa-miR-3121-3p hsa-miR-6729-5p hsa-miR-5571-5p hsa-miR-4793-3p hsa-miR-335-5p hsa-miR-3662 hsa-miR-7162-5p hsa-miR-23c hsa-miR-6885-3p hsa-miR-519e-5p hsa-miR-6864-3p hsa-miR-224-3p hsa-miR-186-3p hsa-miR-5681a hsa-miR-4530 hsa-miR-383-3p hsa-miR-767-5p hsa-miR-661 hsa-miR-939-3p hsa-miR-516b-3p hsa-miR-7703 hsa-miR-516a-3p
hsa-miR-7107-5p hsa-miR-489-3p hsa-miR-526b-5p hsa-miR-664b-3p hsa-miR-4486 hsa-miR-515-5p hsa-miR-136-5p hsa-miR-3913-3p hsa-miR-5696 hsa-miR-576-3p hsa-miR-23b-3p hsa-miR-4649-5p hsa-miR-3977 hsa-miR-3143 hsa-miR-10a-3p hsa-miR-199a-3p hsa-miR-579-3p hsa-miR-1234-3p hsa-miR-3672 hsa-miR-23a-3p hsa-miR-1180-3p hsa-miR-6850-3p hsa-miR-4475 hsa-miR-10b-5p hsa-miR-2115-5p
hsa-miR-578 hsa-miR-5586-5p hsa-miR-130a-5p hsa-miR-7845-5p hsa-miR-6832-3p
